Signaling: phosphatase: other
Caenorhabditis elegans, WormCat

Genes (98):
F33E11.3, pgam-5, ppm-1.H, F55A11.11, pph-6, ppfr-1, T16G12.7, F55C10.5, C16A3.2, phlp-2, F42G8.8, spe-57, gsp-3, T25B9.2, C24H11.1, fem-2, sds-22, sdf-9, gsp-1, ppm-1.D, F53B6.7, sut-6, ilkp-1, T07F12.1, F58G1.3,
W09H1.1, F40E3.5, pptr-2, C30A5.10, cnep-1, gsp-4, gfi-2, C27B7.6, W09D10.4, Y69E1A.4, nepr-1, C34D4.2, R08A2.2, mel-11, Y40H4A.2, pph-4.1, paa-1, C05D10.4, C06A1.3, ZK688.9, ZK945.8, saps-1, C07H6.2, C04F12.8, gsp-2,
szy-2, F26B1.5, K07F5.6, F28C1.3, ZK354.9, pph-4.2, F09C12.8, R08C7.8, T22D1.5, scpl-3, ZK484.6, F52H3.6, ppfr-2, Y71H2AM.20, F23B12.1, pph-1, phac-1, ppm-1.G, R13A5.11, C24H11.2, ZK938.1, rsa-1, W03D8.2, nfki-1, F46C5.6,
H18N23.2, let-92, F20D6.6, C24F3.2, pph-5, K10H10.7, ppfr-4, C52E4.7, sur-6, F49E11.7, cnb-1, Y71G12B.30, pef-1, C25A6.1, pptr-1, CC8.2, F22D6.9, ppm-1.A, F10G8.8, F43B10.1, C23G10.1, C09H5.7, F25B3.4
